CTD Gene-Disease Associations
Organism: Homo sapiens
Source: Harmonizome
Disease-gene interactions from manually curated literature

POU5F1 (Gestational Trophoblastic Disease)
CLCN2 (Hyperaldosteronism, Familial, Type II)
RD3 (Leber Congenital Amaurosis 12)
CCDC50 (Deafness, Autosomal Dominant 44)
LDB3 (Cardiomyopathy, Dilated, 1C)
PDE6B (Night Blindness, Congenital Stationary, Autosomal Dominant 2)
RBM8A (Absent radii and thrombocytopenia)
HRG (Thrombophilia Due To Elevated Histidine-Rich Glycoprotein)
CBL (NOONAN SYNDROME-LIKE DISORDER WITH OR WITHOUT JUVENILE MYELOMONOCYTIC LEUKEMIA)
LMNB2 (Lipodystrophy, Partial, Acquired)
EGLN1 (Erythrocytosis, Familial, 3)
ALDH18A1 (Spastic paraplegia 9, autosomal dominant)
NT5E (Calcification of Joints and Arteries)
ESRRB (Deafness, Autosomal Recessive 35)
MYOT (MYOPATHY, SPHEROID BODY)
AP5Z1 (SPASTIC PARAPLEGIA 48, AUTOSOMAL RECESSIVE)
JBS (Jacobsen Distal 11q Deletion Syndrome)
IDDM11 (Diabetes Mellitus, Insulin-Dependent, 11)
COL4A4, COL4A3 (Alport syndrome, recessive type)
FHL1 (Myopathy, Reducing Body, X-Linked, Childhood-Onset)
FKRP (MUSCULAR DYSTROPHY-DYSTROGLYCANOPATHY (CONGENITAL WITH OR WITHOUT MENTAL RETARDATION), TYPE B, 5)
ASPM (Microcephaly, Primary Autosomal Recessive, 5)
XIAP (Lymphoproliferative Syndrome, X-Linked, 2)
UNC93B1, TLR3 (Encephalitis, Herpes Simplex)
F9 (Thrombophilia, X-Linked, Due To Factor Ix Defect)
ITCH (AUTOIMMUNE DISEASE, MULTISYSTEM, WITH FACIAL DYSMORPHISM)
IFNG (Salmonella Infections, Animal)
MMUT (Methylmalonic Aciduria due to Methylmalonyl-CoA Mutase Deficiency; An organic acidemia that involves an accumulation of methylmalonic acid in the blood. (Human Disease Ontology, DOID_14749))
DFNB40 (Deafness, Autosomal Recessive 40)
TDP1 (Spinocerebellar ataxia, autosomal recessive, with axonal neuropathy)
